TG(22:1(13Z)/22:5(7Z,10Z,13Z,16Z,19Z)/22:1(13Z))
Homo sapiens, Harmonizome dataset HMDB Metabolites of Enzymes

Link: http://www.hmdb.ca/metabolites/HMDB51867
Set type: metabolite
Association: protein-metabolite associations by manual literature curation
Measurement: association by literature curation

Genes (34):
- APOA1 (apolipoprotein A1)
- APOA4 (apolipoprotein A4)
- APOA5 (apolipoprotein A5)
- APOB (apolipoprotein B)
- APOC3 (apolipoprotein C3)
- APOE (apolipoprotein E)
- CD36 (CD36 molecule (CD36 blood group))
- CEL (carboxyl ester lipase)
- CES1 (carboxylesterase 1)
- CETP (cholesteryl ester transfer protein)
- CPT1A (carnitine palmitoyltransferase 1A)
- CPT1B (carnitine palmitoyltransferase 1B)
- CPT2 (carnitine palmitoyltransferase 2)
- DGAT1 (diacylglycerol O-acyltransferase 1)
- DGAT2 (diacylglycerol O-acyltransferase 2)
- LIPA (lipase A, lysosomal acid type)
- LIPC (lipase C, hepatic type)
- LIPE (lipase E, hormone sensitive type)
- LIPF (lipase F, gastric type)
- LIPG (lipase G, endothelial type)
- LPL (lipoprotein lipase)
- MGLL (monoglyceride lipase)
- MOGAT1 (monoacylglycerol O-acyltransferase 1)
- MOGAT2 (monoacylglycerol O-acyltransferase 2)
- MOGAT3 (monoacylglycerol O-acyltransferase 3)
- MTTP (microsomal triglyceride transfer protein)
- P4HB (prolyl 4-hydroxylase subunit beta)
- PLB1 (phospholipase B1)
- PNLIP (pancreatic lipase)
- PNLIPRP1 (pancreatic lipase related protein 1)
- PNLIPRP2 (pancreatic lipase related protein 2 (gene/pseudogene))
- PNPLA3 (patatin like domain 3, 1-acylglycerol-3-phosphate O-acyltransferase)
- PNPLA4 (patatin like domain 4, phospholipase and triacylglycerol lipase)
- SLC27A1 (solute carrier family 27 member 1)
